GO0036151 phosphatidylcholine acyl chain remodeling
Homo sapiens, miEAA, miRWalk GO mature

microRNAs (28):
hsa-miR-331-3p, hsa-miR-98-5p, hsa-miR-193b-3p, hsa-miR-124-3p, hsa-miR-375-3p, hsa-miR-340-5p, hsa-miR-449c-5p, hsa-miR-326, hsa-let-7b-5p, hsa-miR-186-5p, hsa-miR-128-3p, hsa-miR-10a-5p, hsa-miR-146b-5p, hsa-miR-338-3p, hsa-miR-26b-5p, hsa-miR-125a-5p, hsa-miR-335-5p, hsa-miR-30a-5p, hsa-miR-15a-5p, hsa-miR-125b-5p, hsa-miR-99b-5p, hsa-miR-181a-5p, hsa-miR-92b-3p, hsa-miR-92a-3p, hsa-miR-155-5p,
hsa-miR-2116-3p, hsa-miR-132-3p, hsa-miR-10b-5p
